Organism: Schizosaccharomyces pombe
Source: PomBase single-locus phenotype annotations

Genes whose perturbation gives this phenotype (1):
- mug27 (protein kinase Mug27/Slk1): mug27delta (deletion, microscopy) PMID:18411246

Phenotype: abnormal vacuole fusion during sporulation
A cellular process phenotype in which vacuole fusion, the merging of two vacuole membranes to form a single vacuole, is abnormal during sporulation.
Identifier: FYPO:0006058
Synonyms: abnormal homotypic vacuole fusion during sporulation; abnormal vacuole fusion, non-autophagic, during sporulation
Parent terms: is a abnormal vacuole fusion
